# Adrenal_gland (part 5 of 6)

Organism: Homo sapiens
Source: Enrichr library Jensen TISSUES
Set type: genes or proteins expressed in a tissue or cell type
Resource: http://tissues.jensenlab.org/

Genes, continued:
PTGR3, PTGS1, PTGS2, PTH1R, PTHLH, PTK2, PTK2B, PTK6, PTK7, PTMA, PTMS, PTN, PTOV1, PTP4A1, PTP4A2, PTP4A3, PTPA, PTPDC1, PTPMT1, PTPN1, PTPN11, PTPN12, PTPN13, PTPN14, PTPN18,
PTPN2, PTPN20, PTPN21, PTPN22, PTPN23, PTPN3, PTPN4, PTPN5, PTPN6, PTPN7, PTPN9, PTPRA, PTPRB, PTPRC, PTPRCAP, PTPRD, PTPRE, PTPRF, PTPRG, PTPRH, PTPRJ, PTPRK, PTPRM, PTPRN, PTPRN2,
PTPRQ, PTPRR, PTPRS, PTPRT, PTPRU, PTPRZ1, PTRH1, PTRH2, PTRHD1, PTS, PTTG1, PTTG1IP, PTX3, PUDP, PUF60, PUM1, PUM2, PUM3, PURA, PURB, PURG, PUS1, PUS10, PUS3, PUS7,
PUS7L, PUSL1, PVR, PVRIG, PWP1, PWP2, PWWP2A, PWWP2B, PWWP3B, PXDC1, PXDN, PXDNL, PXK, PXMP2, PXMP4, PXN, PXT1, PXYLP1, PYCARD, PYCR1, PYCR2, PYCR3, PYGB, PYGL, PYGM,
PYGO1, PYGO2, PYHIN1, PYM1, PYROXD1, PYROXD2, PYURF, PZP, Q5JPA2, Q5VZ43, Q5XPU7, Q6ZP70, Q6ZRK0, Q6ZRL6, Q6ZUH9, Q6ZVU4, Q86VG7, Q8NAS8, Q8NAX6, Q96NP5, Q9H388, Q9H3B6, Q9H3C3, Q9HAZ8, Q9NXN1,
Q9P184, Q9P1D0, Q9P1L5, Q9UHS9, Q9UHT3, QARS, QDPR, QKI, QNG1, QPCT, QPCTL, QPRT, QRFP, QRFPR, QRICH1, QRICH2, QRSL1, QSER1, QSOX1, QSOX2, QTGAL, QTMAN, QTRT1, QTRT2, R3HCC1,
R3HCC1L, R3HDM1, R3HDM2, R3HDM4, RAB10, RAB11A, RAB11B, RAB11FIP1, RAB11FIP2, RAB11FIP3, RAB11FIP5, RAB12, RAB13, RAB14, RAB15, RAB17, RAB18, RAB19, RAB1A, RAB1B, RAB20, RAB21, RAB22A, RAB23, RAB24,
RAB25, RAB27A, RAB27B, RAB28, RAB29, RAB2A, RAB2B, RAB30, RAB31, RAB32, RAB33A, RAB33B, RAB34, RAB35, RAB36, RAB37, RAB38, RAB39B, RAB3A, RAB3B, RAB3C, RAB3D, RAB3GAP1, RAB3GAP2, RAB3IL1,
RAB3IP, RAB40B, RAB40C, RAB41, RAB43, RAB4A, RAB4B, RAB4BP, RAB5A, RAB5B, RAB5C, RAB5IF, RAB6A, RAB6B, RAB6C, RAB7A, RAB8A, RAB8B, RAB9A, RAB9B, RABAC1, RABEP1, RABEP2, RABEPK, RABGAP1,
RABGAP1L, RABGGTA, RABGGTB, RABIF, RABL2A, RABL2B, RABL3, RABL6, RAC1, RAC2, RAC3, RACGAP1, RACK1, RAD1, RAD17, RAD18, RAD21, RAD21L1, RAD23A, RAD23B, RAD50, RAD51, RAD51AP2, RAD51B, RAD51C,
RAD51D, RAD52, RAD54B, RAD54L, RAD54L2, RAD9A, RAD9B, RADX, RAE1, RAET1E, RAET1G, RAF1, RAG2, RAI1, RAI14, RAI2, RALA, RALB, RALBP1, RALGAPA1, RALGAPA2, RALGAPB, RALGDS, RALGPS1, RALGPS2,
RALY, RALYL, RAMAC, RAMP1, RAMP2, RAMP3, RAN, RANBP1, RANBP10, RANBP17, RANBP2, RANBP3, RANBP3L, RANBP6, RANBP9, RANGAP1, RANGRF, RAP1A, RAP1B, RAP1GAP, RAP1GAP2, RAP1GDS1, RAP2A, RAP2B, RAP2C,
RAPGEF1, RAPGEF2, RAPGEF3, RAPGEF4, RAPGEF5, RAPGEFL1, RAPH1, RAPSN, RARA, RARB, RARG, RARRES1, RARRES2, RARS1, RARS2, RASA1, RASA2, RASA3, RASA4, RASA4B, RASAL1, RASAL2, RASAL3, RASD1, RASD2,
RASEF, RASGEF1A, RASGEF1B, RASGEF1C, RASGRF1, RASGRF2, RASGRP2, RASGRP3, RASGRP4, RASIP1, RASL10B, RASL11A, RASL11B, RASL12, RASSF1, RASSF2, RASSF3, RASSF4, RASSF5, RASSF7, RASSF8, RASSF9, RAVER1, RAVER2, RB1,
RB1CC1, RBAK, RBBP4, RBBP5, RBBP6, RBBP7, RBBP8, RBBP8NL, RBBP9, RBCK1, RBFA, RBFOX1, RBFOX2, RBIS, RBKS, RBL1, RBL2, RBM10, RBM11, RBM12, RBM12B, RBM12B-AS1, RBM14, RBM15, RBM15B,
RBM17, RBM18, RBM19, RBM20, RBM22, RBM23, RBM25, RBM26, RBM27, RBM28, RBM3, RBM33, RBM34, RBM38, RBM39, RBM41, RBM42, RBM43, RBM45, RBM46, RBM47, RBM48, RBM4B, RBM5, RBM6,
RBM7, RBM8A, RBMS1, RBMS2, RBMS3, RBMX, RBMX2, RBMXL1, RBMXL2, RBMXL3, RBP1, RBP2, RBP4, RBP5, RBP7, RBPJ, RBPJL, RBPMS, RBPMS2, RBSN, RC3H1, RC3H2, RCAN1, RCAN2, RCAN3,
RCBTB1, RCBTB2, RCC1, RCC1L, RCC2, RCCD1, RCE1, RCHY1, RCL1, RCN1, RCN2, RCN3, RCOR1, RCOR2, RCOR3, RCSD1, RDH10, RDH11, RDH12, RDH13, RDH14, RDH16, RDH5, RDM1, RDX,
REC114, REC8, RECK, RECQL, RECQL5, REDIC1, REEP1, REEP2, REEP3, REEP4, REEP5, REEP6, REG1A, REG3G, REG4, REL, RELA, RELB, RELCH, RELL1, RELL2, RELN, RELT, REN, RENBP,
REP15, REPIN1, REPS1, REPS2, RER1, RERE, RERG, RERGL, RESF1, RESP18, REST, RET, RETNLB, RETREG1, RETREG2, RETREG3, RETSAT, REV1, REV3L, REX1BD, REXO1, REXO2, REXO4, RFC1, RFC2,
RFC3, RFC4, RFC5, RFESD, RFFL, RFK, RFLNB, RFNG, RFPL3S, RFPL4A, RFT1, RFTN1, RFTN2, RFWD3, RFX1, RFX2, RFX3, RFX5, RFX6, RFX7, RFXANK, RFXAP, RGCC, RGL1, RGL2,
RGL3, RGMA, RGMB, RGN, RGP1, RGPD1, RGPD2, RGPD3, RGPD4, RGPD5, RGPD6, RGPD8, RGS1, RGS10, RGS11, RGS12, RGS13, RGS14, RGS16, RGS17, RGS18, RGS19, RGS2, RGS22, RGS3,
RGS4, RGS5, RGS6, RGS7, RGS7BP, RGS9, RGS9BP, RHAG, RHBDD1, RHBDD2, RHBDD3, RHBDF1, RHBDF2, RHBDL1, RHBDL2, RHBDL3, RHCE, RHCG, RHD, RHEB, RHEBL1, RHEX, RHNO1, RHOA, RHOB,
RHOBTB1, RHOBTB2, RHOBTB3, RHOC, RHOD, RHOF, RHOG, RHOH, RHOJ, RHOQ, RHOT1, RHOT2, RHOU, RHOV, RHOXF1, RHPN1, RHPN2, RIBC1, RIC1, RIC3, RIC8A, RIC8B, RICTOR, RIDA, RIF1,
RIGI, RIIAD1, RILP, RILPL1, RILPL2, RIMBP2, RIMBP3, RIMBP3B, RIMBP3C, RIMKLA, RIMKLB, RIMOC1, RIMS1, RIMS2, RIMS3, RIMS4, RIN1, RIN2, RIN3, RING1, RINL, RINT1, RIOK1, RIOK2, RIOK3,
RIOX2, RIPK1, RIPK2, RIPK3, RIPK4, RIPOR1, RIPOR2, RIPOR3, RIPPLY1, RIPPLY2, RIPPLY3, RIT1, RIT2, RITA1, RLF, RLIG1, RLIM, RLN3, RMC1, RMDN1, RMDN2, RMDN3, RMI1, RMI2, RMND1,
RMND5A, RMND5B, RMP64, RNASE1, RNASE10, RNASE11, RNASE2, RNASE3, RNASE6, RNASE7, RNASE9, RNASEH1, RNASEH2A, RNASEH2B, RNASEH2C, RNASEK, RNASEK-C17orf49, RNASEL, RND1, RND2, RND3, RNF10, RNF103, RNF11, RNF111,
RNF112, RNF113A, RNF113B, RNF114, RNF115, RNF121, RNF122, RNF123, RNF125, RNF126, RNF128, RNF13, RNF130, RNF133, RNF135, RNF138, RNF139, RNF14, RNF141, RNF144A, RNF144B, RNF145, RNF146, RNF148, RNF149,
RNF150, RNF152, RNF157, RNF166, RNF167, RNF168, RNF169, RNF17, RNF170, RNF175, RNF180, RNF181, RNF182, RNF185, RNF186, RNF187, RNF19A, RNF19B, RNF2, RNF20, RNF207, RNF208, RNF212, RNF213, RNF214,
RNF215, RNF216, RNF217, RNF220, RNF24, RNF25, RNF26, RNF31, RNF32, RNF32-DT, RNF34, RNF38, RNF4, RNF40, RNF41, RNF43, RNF44, RNF5, RNF6, RNF7, RNF8, RNFT1, RNFT2, RNGTT, RNH1,
RNLS, RNMT, RNPC3, RNPEP, RNPEPL1, RNPS1, RO60, ROBO1, ROBO2, ROBO3, ROBO4, ROCK1, ROCK2, ROGDI, ROM1, ROMO1, ROPN1, ROPN1B, ROR2, RORA, RORB, RORC, ROS1, RP1-241P17, RP2,
RP9, RPA1, RPA2, RPA3, RPAIN, RPAP1, RPAP2, RPAP3, RPE, RPF1, RPF2, RPGR, RPGRIP1, RPGRIP1L, RPH3A, RPH3AL, RPIA, RPL10, RPL10A, RPL10L, RPL11, RPL12, RPL13, RPL13A, RPL14,
RPL15, RPL17-C18orf32, RPL18, RPL18A, RPL19, RPL21, RPL22, RPL22L1, RPL23, RPL23A, RPL24, RPL26, RPL26L1, RPL27, RPL27A, RPL28, RPL29, RPL3, RPL30, RPL31, RPL32, RPL34, RPL35, RPL35A, RPL36,
RPL36A, RPL36AL, RPL37, RPL37A, RPL38, RPL39, RPL39L, RPL3L, RPL4, RPL41, RPL5, RPL6, RPL7, RPL7A, RPL7L1, RPL8, RPL9, RPLP0, RPLP1, RPLP2, RPN1, RPN2, RPP14, RPP21, RPP25,
RPP25L, RPP30, RPP38, RPP38-DT, RPP40, RPRD1A, RPRD1B, RPRD2, RPRM, RPRML, RPS10, RPS11, RPS12, RPS13, RPS14, RPS15, RPS15A, RPS16, RPS17, RPS18, RPS19, RPS19BP1, RPS2, RPS20, RPS21,
RPS23, RPS24, RPS25, RPS26, RPS27, RPS27A, RPS27L, RPS28, RPS29, RPS3, RPS3A, RPS4X, RPS4Y1, RPS4Y2, RPS5, RPS6, RPS6KA1, RPS6KA2, RPS6KA3, RPS6KA4, RPS6KA5, RPS6KA6, RPS6KB1, RPS6KB2, RPS6KC1,
RPS6KL1, RPS7, RPS8, RPS9, RPSA, RPSA2, RPTN, RPTOR, RPUSD1, RPUSD2, RPUSD3, RPUSD4, RRAD, RRAGA, RRAGB, RRAGC, RRAGD, RRAS, RRAS2, RRBP1, RREB1, RRH, RRM1, RRM2, RRM2B,
RRN3, RRP1, RRP12, RRP15, RRP1B, RRP36, RRP7A, RRP8, RRP9, RRS1, RSAD1, RSAD2, RSBN1, RSBN1L, RSF1, RSKR, RSL1D1, RSL24D1, RSPH1, RSPH14, RSPH3, RSPH4A, RSPH9, RSPO1, RSPO2,
RSPO3, RSPRY1, RSRC1, RSRC2, RSRP1, RSU1, RTBDN, RTCA, RTCB, RTEL1-TNFRSF6B, RTF1, RTF2, RTKN, RTKN2, RTL10, RTL3, RTL4, RTL5, RTL6, RTL8A, RTL8B, RTL8C, RTL9, RTN1, RTN2,
RTN3, RTN4, RTN4IP1, RTN4R, RTN4RL1, RTN4RL2, RTP2, RTP3, RTP4, RTP5, RTRAF, RTTN, RUBCN, RUBCNL, RUFY1, RUFY2, RUFY3, RUFY4, RUMY1, RUNDC1, RUNDC3A, RUNDC3B, RUNX1, RUNX1T1, RUNX3,
RUSC1, RUSC2, RUSF1, RUVBL1, RUVBL2, RWDD1, RWDD2A, RWDD2B, RWDD3, RWDD4, RXFP1, RXFP3, RXRA, RXRB, RXRG, RXYLT1, RYBP, RYK, RYR1, RYR2, RYR3, S100A1, S100A10, S100A11, S100A13,
S100A14, S100A16, S100A4, S100A6, S100A7, S100A7A, S100A8, S100A9, S100B, S100PBP, S100Z, S1PR1, S1PR3, S1PR4, S1PR5, SAA1, SAA2, SAA4, SAAL1, SAC3D1, SACK1A, SACK1B, SACK1C, SACK1D, SACK1E,
SACK1F, SACK1G, SACK1H, SACM1L, SACS, SAE1, SAFB, SAFB2, SAG, SALL1, SALL2, SALL4, SAMD1, SAMD10, SAMD11, SAMD12, SAMD13, SAMD14, SAMD15, SAMD3, SAMD4A, SAMD4B, SAMD5, SAMD7, SAMD8,
SAMD9, SAMD9L, SAMHD1, SAMM50, SAMSN1, SAMTOR, SANBR, SAP130, SAP18, SAP25, SAP30, SAP30BP, SAP30L, SAPCD2, SAR1A, SAR1B, SARAF, SARDH, SARM1, SARNP, SARS1, SARS2, SART1, SART3, SASH1,
SASH3, SASS6, SAT1, SAT2, SATB1, SATB2, SAV1, SAXO1, SAXO2, SAXO4, SAXO5, SAXO6, SAYSD1, SBDS, SBF1, SBF2, SBK2, SBNO1, SBNO2, SBSPON, SC5D, SCAF1, SCAF11, SCAF4, SCAF8,
SCAI, SCAMP2, SCAMP3, SCAMP4, SCAMP5, SCAND1, SCAND3, SCAP, SCAPER, SCARA3, SCARA5, SCARB1, SCARB2, SCARF1, SCARF2, SCCPDH, SCD, SCD5, SCEL, SCFD1, SCFD2, SCG2, SCG3, SCG5, SCGB1A1,
SCGB1D2, SCGB2A2, SCGB2B2, SCGN, SCIMP, SCIN, SCLT1, SCLY, SCMH1, SCML1, SCML2, SCN11A, SCN1A, SCN1B, SCN2B, SCN3A, SCN3B, SCN4A, SCN4B, SCN5A, SCN7A, SCN9A, SCNM1, SCNN1A, SCNN1B,
SCNN1D, SCO1, SCO2, SCOC, SCP2, SCP2D1, SCP2D1-AS1, SCPEP1, SCRG1, SCRIB, SCRN1, SCRN2, SCRN3, SCRT1, SCRT2, SCUBE1, SCUBE2, SCUBE3, SCX, SCYL1, SCYL2, SCYL3, SDAD1, SDC1, SDC2,
SDC3, SDC4, SDCBP, SDCCAG8, SDE2, SDF2, SDF2L1, SDF4, SDHA, SDHAF1, SDHAF2, SDHAF3, SDHAF4, SDHB, SDHC, SDHD, SDK1, SDR16C5, SDR39U1, SDR9C7, SDS, SDSL, SEBOX, SEC11A, SEC11C,
SEC13, SEC14L1, SEC14L2, SEC14L3, SEC14L5, SEC16A, SEC16B, SEC22A, SEC22C, SEC23A, SEC23B, SEC23IP, SEC24A, SEC24B, SEC24C, SEC24D, SEC31A, SEC31B, SEC61A1, SEC61A2, SEC61B, SEC61G, SEC62, SEC63, SECISBP2,
SECISBP2L, SECTM1, SEH1L, SEL1L, SEL1L3, SELE, SELENBP1, SELENOF, SELENOH, SELENOI, SELENOK, SELENOM, SELENON, SELENOO, SELENOS, SELENOT, SELENOW, SELL, SELP, SELPLG, SEM1, SEMA3A, SEMA3C, SEMA3D, SEMA3E,
SEMA3F, SEMA3G, SEMA4A, SEMA4B, SEMA4C, SEMA4D, SEMA4F, SEMA4G, SEMA5A, SEMA5B, SEMA6A, SEMA6B, SEMA6C, SEMA6D, SEMA7A, SEMG2, SENP1, SENP2, SENP3, SENP5, SENP6, SENP7, SENP8, SEPHS1, SEPHS2,
SEPSECS, SEPTIN1, SEPTIN10, SEPTIN11, SEPTIN12, SEPTIN14, SEPTIN2, SEPTIN3, SEPTIN4, SEPTIN5, SEPTIN6, SEPTIN7, SEPTIN8, SEPTIN9, SERAC1, SERBP1, SERF1B, SERF2, SERGEF, SERHL2, SERINC1, SERINC2, SERINC3, SERINC4, SERINC5,
SERP1, SERP2, SERPINA1, SERPINA10, SERPINA11, SERPINA3, SERPINA4, SERPINA5, SERPINA6, SERPINA7, SERPINB1, SERPINB10, SERPINB12, SERPINB3, SERPINB4, SERPINB5, SERPINB6, SERPINB8, SERPINB9, SERPINC1, SERPIND1, SERPINE1, SERPINE2, SERPINF1, SERPINF2,
SERPING1, SERPINH1, SERPINI1, SERPINI2, SERTAD1, SERTAD2, SERTAD3, SERTAD4, SESN1, SESN2, SESN3, SESTD1, SET, SETBP1, SETD1A, SETD1B, SETD2, SETD3, SETD4, SETD5, SETD6, SETD7, SETD9, SETDB1, SETDB2,
SETMAR, SETX, SEZ6, SEZ6L, SEZ6L2, SF1, SF3A1, SF3A2, SF3A3, SF3B1, SF3B2, SF3B3, SF3B4, SF3B5, SF3B6, SFI1, SFMBT1, SFMBT2, SFN, SFPQ, SFR1, SFRP1, SFRP2, SFRP4, SFRP5,
SFSWAP, SFT2D1, SFT2D2, SFT2D3, SFTPA1, SFTPA2, SFTPB, SFTPC, SFXN1, SFXN2, SFXN3, SFXN4, SFXN5, SGCA, SGCB, SGCD, SGCE, SGCG, SGCZ, SGF29, SGIP1, SGK1, SGK2, SGMS1, SGMS2,
SGO1, SGPL1, SGPP1, SGPP2, SGSH, SGSM1, SGSM2, SGSM3, SGTA, SGTB, SH2B1, SH2B2, SH2B3, SH2D1B, SH2D3A, SH2D3C, SH2D4A, SH2D5, SH2D6, SH2D7, SH3BGR, SH3BGRL, SH3BGRL2, SH3BGRL3, SH3BP1,
SH3BP2, SH3BP4, SH3BP5, SH3BP5L, SH3D19, SH3GL1, SH3GL2, SH3GL3, SH3GLB1, SH3GLB2, SH3KBP1, SH3PXD2A, SH3PXD2B, SH3RF1, SH3RF2, SH3RF3, SH3TC1, SH3TC2, SH3YL1, SHANK1, SHANK3, SHARPIN, SHB, SHC1, SHC2,
SHC3, SHCBP1L, SHE, SHF, SHFL, SHH, SHISA3, SHISA4, SHISA5, SHISA6, SHISA9, SHISAL1, SHISAL2B, SHKBP1, SHLD1, SHLD2, SHMT1, SHMT2, SHOC1, SHOC2, SHPK, SHPRH, SHQ1, SHROOM1, SHROOM2,
SHROOM3, SHROOM4, SHTN1, SIAE, SIAH1, SIAH2, SIDT1, SIDT2, SIGIRR, SIGLEC1, SIGLEC10, SIGLEC11, SIGLEC5, SIGLEC6, SIGLEC7, SIGLEC8, SIGLEC9, SIGLECL1, SIGMAR1, SIK1, SIK2, SIK3, SIKE1, SIL1, SIM1,
SIM2, SIMC1, SIN3A, SIN3B, SINHCAF, SIPA1, SIPA1L1, SIPA1L2, SIPA1L3, SIRAL1, SIRAL2, SIRPA, SIRPB1, SIRPB2, SIRPD, SIRT1, SIRT2, SIRT3, SIRT4, SIRT5, SIRT6, SIRT7, SIT1, SIVA1, SIX2,
SIX4, SIX5, SKA1, SKA2, SKA3, SKAP1, SKAP2, SKI, SKIC2, SKIC3, SKIC8, SKIDA1, SKIL, SKOR1, SKOR2, SKP1, SKP2, SLA, SLAIN1, SLAIN2, SLAMF6, SLAMF7, SLAMF8, SLAMF9, SLBP,
SLC10A1, SLC10A2, SLC10A3, SLC10A4, SLC10A6, SLC10A7, SLC11A1, SLC11A2, SLC12A2, SLC12A4, SLC12A5, SLC12A6, SLC12A7, SLC12A8, SLC12A9, SLC13A1, SLC13A3, SLC13A4, SLC14A1, SLC14A2, SLC15A1, SLC15A3, SLC15A4, SLC15A5, SLC16A1,
SLC16A10, SLC16A12, SLC16A14, SLC16A2, SLC16A3, SLC16A4, SLC16A6, SLC16A7, SLC16A9, SLC17A3, SLC17A5, SLC17A6, SLC17A7, SLC17A9, SLC18A1, SLC18A2, SLC18A3, SLC18B1, SLC19A1, SLC19A2, SLC19A3, SLC1A1, SLC1A2, SLC1A3, SLC1A4,
SLC1A5, SLC1A6, SLC20A1, SLC20A2, SLC22A1, SLC22A11, SLC22A15, SLC22A16, SLC22A17, SLC22A23, SLC22A24, SLC22A25, SLC22A3, SLC22A4, SLC22A5, SLC22A7, SLC23A2, SLC23A3, SLC24A1, SLC24A2, SLC24A3, SLC25A1, SLC25A10, SLC25A11, SLC25A12,
SLC25A13, SLC25A14, SLC25A15, SLC25A16, SLC25A17, SLC25A18, SLC25A19, SLC25A2, SLC25A20, SLC25A21, SLC25A22, SLC25A23, SLC25A24, SLC25A25, SLC25A26, SLC25A27, SLC25A28, SLC25A29, SLC25A3, SLC25A30, SLC25A31, SLC25A32, SLC25A33, SLC25A34, SLC25A35,
SLC25A36, SLC25A37, SLC25A38, SLC25A39, SLC25A4, SLC25A40, SLC25A41, SLC25A42, SLC25A43, SLC25A44, SLC25A45, SLC25A46, SLC25A5, SLC25A51, SLC25A52, SLC25A53, SLC25A6, SLC26A1, SLC26A11, SLC26A2, SLC26A3, SLC26A4, SLC26A6, SLC26A8, SLC26A9,
SLC27A1, SLC27A2, SLC27A3, SLC27A4, SLC27A5, SLC27A6, SLC28A1, SLC28A2, SLC28A3, SLC29A1, SLC29A2, SLC29A3, SLC29A4, SLC2A1, SLC2A10, SLC2A13, SLC2A14, SLC2A2, SLC2A3, SLC2A4, SLC2A4RG, SLC2A5, SLC2A6, SLC2A7, SLC2A8,
SLC2A9, SLC30A1, SLC30A2, SLC30A4, SLC30A5, SLC30A6, SLC30A7, SLC30A9, SLC31A1, SLC31A2, SLC32A1, SLC33A1, SLC33A2, SLC34A1, SLC34A3, SLC35A1, SLC35A2, SLC35A3, SLC35A4, SLC35A5, SLC35B1, SLC35B2, SLC35B3, SLC35B4, SLC35C1,
SLC35D1, SLC35D2, SLC35D3, SLC35D4, SLC35E1, SLC35E2A, SLC35E2B, SLC35E3, SLC35E4, SLC35F1, SLC35F2, SLC35F3, SLC35F4, SLC35F5, SLC35F6, SLC35G1, SLC35G2, SLC35H1, SLC36A1, SLC36A4, SLC37A1, SLC37A2, SLC37A3, SLC38A1, SLC38A10,
SLC38A11, SLC38A12, SLC38A2, SLC38A4, SLC38A5, SLC38A6, SLC38A7, SLC38A9, SLC39A1, SLC39A10, SLC39A11, SLC39A13, SLC39A14, SLC39A2, SLC39A3, SLC39A4, SLC39A5, SLC39A6, SLC39A7, SLC39A8, SLC39A9, SLC3A1, SLC3A2, SLC40A1, SLC41A1,
SLC41A2, SLC41A3, SLC43A1, SLC43A2, SLC43A3, SLC44A1, SLC44A2, SLC44A3, SLC44A5, SLC45A1, SLC45A3, SLC45A4, SLC46A1, SLC46A3, SLC47A1, SLC47A2, SLC48A1, SLC49A3, SLC49A4, SLC4A1, SLC4A10, SLC4A11, SLC4A1AP, SLC4A2, SLC4A3,
SLC4A4, SLC4A5, SLC4A7, SLC4A8, SLC4A9, SLC50A1, SLC51A, SLC51B, SLC52A1, SLC52A2, SLC52A3, SLC5A1, SLC5A10, SLC5A11, SLC5A12, SLC5A2, SLC5A3, SLC5A5, SLC5A6, SLC60A2, SLC61A1, SLC66A1, SLC66A1LP, SLC66A2, SLC66A3,
SLC67A1, SLC67A2, SLC6A1, SLC6A11, SLC6A12, SLC6A13, SLC6A15, SLC6A16, SLC6A17, SLC6A2, SLC6A20, SLC6A3, SLC6A5, SLC6A6, SLC6A7, SLC6A8, SLC6A9, SLC71A1, SLC71A2, SLC71A3P, SLC75A1, SLC7A1, SLC7A10, SLC7A14, SLC7A2,
SLC7A4, SLC7A5, SLC7A6, SLC7A6OS, SLC7A7, SLC7A8, SLC8A1, SLC8A2, SLC8A3, SLC8B1, SLC9A1, SLC9A2, SLC9A3, SLC9A5, SLC9A6, SLC9A7, SLC9A8, SLC9A9, SLC9B1, SLC9B2, SLC9C2, SLC9D1, SLCO1A2, SLCO2A1, SLCO2B1,
SLCO3A1, SLCO4A1, SLCO4C1, SLCO5A1, SLCO6A1, SLF1, SLF2, SLFN11, SLFN12, SLFN12L, SLFN13, SLFN14, SLFN5, SLIRP, SLIRP-OT1, SLIT2, SLIT3, SLITRK1, SLITRK2, SLITRK3, SLITRK4, SLITRK5, SLITRK6, SLK, SLMAP,
SLN, SLPI, SLTM, SLU7, SLURP1, SLX1B, SLX4, SLX4IP, SLX9, SMAD1, SMAD2, SMAD3, SMAD4, SMAD5, SMAD7, SMAD9, SMAGP, SMAP1, SMAP2, SMARCA1, SMARCA2, SMARCA4, SMARCA5, SMARCAD1, SMARCAL1,
SMARCB1, SMARCC1, SMARCC2, SMARCD1, SMARCD2, SMARCD3, SMARCE1, SMC1A, SMC1B, SMC2, SMC3, SMC4, SMC5, SMC6, SMCHD1, SMCO2, SMCO3, SMCO4, SMCR8, SMDT1, SMG1, SMG5, SMG6, SMG7, SMG8,
SMG9, SMIM10, SMIM11, SMIM14, SMIM15, SMIM19, SMIM2, SMIM20, SMIM23, SMIM24, SMIM29, SMIM7, SMIM8, SMN2, SMNDC1, SMO, SMOC1, SMOC2, SMOX, SMPD1, SMPD2, SMPD3, SMPD4, SMPDL3A, SMPDL3B,
SMR3B, SMS, SMTN, SMTNL1, SMTNL2, SMU1, SMUG1, SMURF1, SMURF2, SMYD1, SMYD2, SMYD3, SMYD4, SMYD5, SNAI1, SNAI2, SNAI3, SNAP23, SNAP25, SNAP29, SNAP47, SNAP91, SNAPC1, SNAPC2, SNAPC3,
SNAPC4, SNAPC5, SNAPIN, SNCA, SNCAIP, SNCB, SNCG, SND1, SNED1, SNF8, SNIP1, SNN, SNORC, SNRK, SNRNP200, SNRNP25, SNRNP27, SNRNP35, SNRNP40, SNRNP48, SNRNP70, SNRPA, SNRPA1, SNRPB, SNRPB2,
SNRPC, SNRPD1, SNRPD2, SNRPD3, SNRPE, SNRPF, SNRPG, SNRPN, SNTA1, SNTB1, SNTB2, SNU13, SNUPN, SNURF, SNW1, SNX1, SNX10, SNX11, SNX12, SNX13, SNX14, SNX15, SNX16, SNX17, SNX18,
SNX19, SNX2, SNX21, SNX24, SNX25, SNX27, SNX29, SNX3, SNX30, SNX31, SNX32, SNX33, SNX4, SNX5, SNX6, SNX7, SNX8, SNX9, SOAT1, SOAT2, SOBP, SOCS1, SOCS2, SOCS3, SOCS4,
SOCS5, SOCS6, SOCS7, SOD1, SOD2, SOD3, SOFU1, SON, SORBS1, SORBS2, SORBS3, SORCS1, SORCS2, SORCS3, SORD, SORL1, SORT1, SOS1, SOS2, SOST, SOWAHA, SOWAHB, SOWAHC, SOX10, SOX11,
SOX12, SOX13, SOX15, SOX17, SOX2, SOX30, SOX4, SOX6, SOX7, SOX8, SOX9, SP1, SP100, SP110, SP140, SP140L, SP2, SP3, SP4, SP6, SP9, SPA17, SPACA9, SPACDR, SPAG1,
SPAG16, SPAG17, SPAG4, SPAG5, SPAG6, SPAG7, SPAG8, SPAG9, SPANXB1, SPANXC, SPANXD, SPANXN4, SPARC, SPARCL1, SPART, SPAST, SPATA12, SPATA17, SPATA18, SPATA2, SPATA20, SPATA21, SPATA24, SPATA25, SPATA2L,
SPATA31D1, SPATA31F1, SPATA31G1, SPATA31H1, SPATA31J1, SPATA32, SPATA33, SPATA45, SPATA46, SPATA6, SPATA6L, SPATA7, SPATA9, SPATC1, SPATC1L, SPATS2, SPATS2L, SPC24, SPC25, SPCS1, SPCS2, SPCS3, SPDL1, SPDYC, SPDYE1,
SPDYE2, SPDYE4, SPECC1, SPECC1L, SPEF1, SPEF2, SPEG, SPEN, SPG11, SPG21, SPG7, SPHK1, SPHK2, SPHKAP, SPI1, SPIC, SPICE1, SPIDR, SPIN1, SPIN2A, SPIN2B, SPIN3, SPIN4, SPINDOC, SPINK13,
SPINK5, SPINK6, SPINK8, SPINK9, SPIRE1, SPIRE2, SPMAP1, SPMIP3, SPMIP4, SPMIP5, SPMIP6, SPMIP7, SPNS1, SPNS2, SPOCK1, SPOCK2, SPOCK3, SPON2, SPOP, SPOPL, SPOUT1, SPP1, SPP2, SPPL2A, SPPL3,
SPR, SPRED1, SPRED2, SPRING1, SPRTN, SPRY1, SPRY2, SPRY3, SPRY4, SPRYD3, SPRYD4, SPRYD7, SPSB1, SPSB3, SPSB4, SPTA1, SPTAN1, SPTB, SPTBN1, SPTBN2, SPTBN4, SPTBN5, SPTLC1, SPTLC2, SPTLC3,
SPTSSA, SPTY2D1, SPX, SPZ1, SQLE, SQOR, SQSTM1, SRA1, SRARP, SRBD1, SRC, SRCAP, SRCIN1, SRD5A1, SRD5A3, SREBF1, SREBF2, SREK1, SREK1IP1, SRF, SRFBP1, SRGAP1, SRGAP2, SRGAP3, SRGN,
SRI, SRL, SRM, SRMS, SRP14, SRP19, SRP54, SRP68, SRP72, SRP9, SRPK1, SRPK2, SRPK3, SRPRA, SRPRB, SRPX, SRPX2, SRR, SRRD, SRRM1, SRRM2, SRRM3, SRRM4, SRRM5, SRRT,
SRSF1, SRSF10, SRSF11, SRSF12, SRSF2, SRSF3, SRSF4, SRSF5, SRSF6, SRSF7, SRSF9, SS18, SS18L1, SS18L2, SSB, SSBP1, SSBP2, SSBP3, SSBP4, SSC4D, SSC5D, SSH1, SSH2, SSH3, SSMEM1,
SSNA1, SSPN, SSR1, SSR2, SSR3, SSR4, SSRP1, SST, SSTR1, SSTR2, SSU72, SSX1, SSX2, SSX2B, SSX2IP, SSX3, SSX4, SSX5, ST13, ST14, ST18, ST20, ST3GAL1, ST3GAL2, ST3GAL3,
ST3GAL4, ST3GAL5, ST3GAL6, ST6GAL1, ST6GAL2, ST6GALNAC1, ST6GALNAC2, ST6GALNAC3, ST6GALNAC4, ST6GALNAC5, ST6GALNAC6, ST7, ST7-OT4, ST7L, ST8SIA1, ST8SIA3, ST8SIA4, ST8SIA5, ST8SIA6, STAB1, STAB2, STAC, STAC2, STAG1, STAG2,
STAG3, STAM, STAM2, STAMBP, STAMBPL1, STAP2, STAR, STARD10, STARD13, STARD3, STARD3NL, STARD4, STARD5, STARD6, STARD7, STARD8, STARD9, STAT1, STAT2, STAT3, STAT4, STAT5A, STAT5B, STAT6, STATH,
STAU1, STAU2, STBD1, STC1, STC2, STEAP1, STEAP2, STEAP3, STEAP4, STEEP1, STIM1, STIM2, STIMATE-MUSTN1, STING1, STIP1, STK10, STK11, STK11IP, STK16, STK17A, STK17B, STK25, STK26, STK3, STK31,
STK32A, STK32B, STK32C, STK33, STK35, STK36, STK38, STK38L, STK39, STK4, STK40, STKLD1, STMN1, STMN2, STMN3, STMN4, STN1, STOM, STOML1, STOML2, STOML3, STON1, STON2, STOX1, STPG1,
STPG4, STRA13, STRA6, STRADB, STRAP, STRBP, STRC, STRIP1, STRIP2, STRN, STRN3, STRN4, STS, STT3A, STT3B, STUB1, STX10, STX11, STX12, STX16, STX17, STX18, STX19, STX1A, STX2,
STX3, STX4, STX5, STX6, STX7, STX8, STXBP1, STXBP2, STXBP3, STXBP4, STXBP5, STXBP5L, STXBP6, STYX, STYXL1, SUB1, SUCLA2, SUCLG1, SUCLG2, SUCNR1, SUCO, SUDS3, SUFU, SUGCT, SUGP1,
SUGP2, SUGT1, SULF1, SULF2, SULT1A1, SULT1A2, SULT1A4, SULT1C4, SULT1E1, SULT2A1, SULT2B1, SULT4A1, SUMF1, SUMF2, SUMO1, SUMO2, SUMO3, SUMO4, SUN1, SUN2, SUOX, SUPT16H, SUPT20H, SUPT3H, SUPT4H1,
SUPT5H, SUPT6H, SUPT7L, SUPV3L1, SURF1, SURF2, SURF4, SURF6, SUSD1, SUSD2, SUSD3, SUSD4, SUSD6, SUV39H1, SUV39H2, SUZ12, SV2A, SV2B, SV2C, SVBP, SVEP1, SVIL, SVIP, SVOP, SVOPL,
SWAP70, SWI5, SWSAP1, SWT1, SYAP1, SYBU, SYCE1, SYCE1L, SYCE3, SYCP1, SYCP2L, SYCP3, SYDE1, SYDE2, SYF2, SYK, SYMPK, SYN1, SYN3, SYNC, SYNCRIP, SYNDIG1L, SYNE1, SYNE2, SYNE3,
SYNGR1, SYNGR2, SYNGR3, SYNGR4, SYNJ1, SYNJ2, SYNJ2BP, SYNM, SYNPO, SYNPO2, SYNRG, SYP, SYPL1, SYPL2, SYS1, SYT1, SYT10, SYT11, SYT12, SYT13, SYT14, SYT15, SYT17, SYT2, SYT4,
SYT5, SYT6, SYT7, SYT8, SYT9, SYTL1, SYTL2, SYTL3, SYTL4, SYTL5, SYVN1, SZRD1, SZT2, TAAR1, TAAR5, TAB1, TAB2, TAB3, TAC1, TACC1, TACC2, TACC3, TACO1, TACR3, TACSTD2
